microRNA set: metallochaperone activity
Species: Homo sapiens
Database: miEAA, miRPathDB GO Molecular function mature

microRNAs (1):
hsa-miR-92b-3p
